Cell type: Adrenocortical cells, Adrenal
Species: Homo sapiens
Database: ScType database
Tissue: Adrenal

Expressed markers (15):
CTB-43E15.4, RP11-501O2.4, RP11-238I10.1, RP11-34F13.3, RNU6-56P, RP11-316I3.2, AC005392.13, RP11-183M13.1, CTD-2517O10.5, AJ006998.2, SDIM1, RP11-258O13.1, RP1-145M24.1, RP11-536K7.5, RNU6-944P
